Phenotype: larval RP2 motor neuron of abdominal 6 neuromere
Species: Drosophila melanogaster
Database: FlyBase phenotype annotations (phenotypic class, or the anatomical structure affected)
Description: Larval RP2 motor neuron with its soma in the abdominal 6 neuromere. It forms type Is synapses to a muscle cell of abdominal 6 dorsal acute muscle 1 and a muscle cell of abdominal 6 dorsal acute muscle 3 and a muscle cell of abdominal 6 dorsal oblique muscle 5 and a muscle cell of abdominal 6 dorsal oblique muscle 2 and a muscle cell of abdominal 6 dorsal oblique muscle 1 and a muscle cell of abdominal 6 dorsal transverse muscle 1 and a muscle cell of abdominal 6 dorsal oblique muscle 4 and a muscle cell of abdominal 6 dorsal acute muscle 2 and a muscle cell of abdominal 6 lateral longitudinal muscle 1.
Identifier: FBbt:00002213
Synonyms: A6 MNISN-Is; A6 RP2 MN; abdominal 6 dorsal motor neuron; abdominal 6 MNISN-Is; abdominal 6 RP2 MN; abdominal 6 RP2 neuron
Parent terms: is a larval abdominal 6 neuron; is a larval A1-7-innervating RP2 motor neuron

Genes whose perturbation gives this phenotype (1):
- klu (klumpfuss): klu<212lR51C> PMID:9192868
